Geospiza fortis: curated Gene Ontology annotations
Source: UniProt-GOA
Evidence codes: ISS sequence or structural similarity

nucleus (cellular component, GO:0005634)
- ALX1 (ALX homeobox protein 1): located in, ISS
